endoplasmic reticulum chaperone complex
Arabidopsis thaliana, Gene Ontology annotations

A protein complex that is located in the endoplasmic reticulum and is composed of chaperone proteins, including BiP, GRP94; CaBP1, protein disulfide isomerase (PDI), ERdj3, cyclophilin B, ERp72, GRP170, UDP-glucosyltransferase, and SDF2-L1.

Identifier: GO:0034663
Synonyms: ER chaperone complex
Parent terms: is a endoplasmic reticulum protein-containing complex
Aspect: cellular component
Evidence codes: IBA biological aspect of ancestor

Genes annotated directly: part of, IBA (4):
BIP2 BIP3 AT4G16660 BIP1
